Organism: Homo sapiens
Source: Harmonizome
Chemical-gene interactions curated from literature

Enkephalin, D-Penicillamine (2,5)-: ABCC2, CCKBR, OPRD1, OPRK1, OPRM1
phenolphthalein glucuronide: ABCC2, UGT2B15
Cefotaxime: BAX, IL10, PGD, TP53
  A cephalosporin compound having acetoxymethyl and [2-(2-amino-1,3-thiazol-4-yl)-2-(methoxyimino)acetyl]amino side groups. (Chemical Entities of Biological Interest Ontology, CHEBI_204928)
MEN 11420: TACR2
sertindole: KCNH2
disodium quercetin-7,4'-disulfate: PIK3CB
Pralidoxime Compounds: ACHE
enkephalin, Ser(2), Leu(5), Thr(6)-: OPRD1
Ritodrine: INS, REN, STAT3
AN 238: SSTR2, SSTR5
Gallamine Triethiodide: ACHE, CHRM1, CHRM2, CHRM3, CHRM4, CHRM5
casiopeina II-glycine: HK1
carbonyl 3-chlorophenylhydrazone: PRKN, PTGS2
saxagliptin: DPP4
Keratan Sulfate: B3GNT2, B4GALT1, CHST5, CHST6
  A sulfated glycosaminoglycan, a linear polymer that consists of the repeating disaccharide [3)-beta-Gal-(1->4)-beta-GlcNAc-(1->] and containing sulfo groups located at random positions. (Chemical Entities of Biological Interest Ontology, CHEBI_60924)
dysidenin: SLC5A5
Barbital: ALAD, BCHE
hexafluoroisopropanol glucuronide: UGT2B15
liraglutide: GLP1R, SFTPA1
cholesteryl sulfate: STAR
lubiprostone: CLCN2
3-(2,2,2-trimethylhydrazine)propionate: SLC22A5
Phosphorylcholine: FASN
Maprotiline: BECN1, CASP3, KCNH2, MAPK1, MAPK3, SLC22A2
malvidin-3-glucoside: NOS2, PDE5A, TNF
thymol blue: NR1I2, NR1I3
tofacitinib: IFNG, JAK1, JAK3, STAT3
Uranium Compounds: SPP1
N(6)-phenyl-cAMP: CGB3
Sulfadimethoxine: CDKN1A, MKI67, PTGES2

Collection: CTD Gene-Chemical Interactions
